Organism: Homo sapiens
Source: Enrichr library Rummagene signatures
Set type: gene sets mined from supplementary tables of open-access papers
Resource: https://rummagene.com/

Labelled down (629):
TMEM126B, ARL2, RIDA, PRIM2, JCAD, PTGFR, ZSCAN5A, RARS1, BMPER, CEP170, SACS, HS2ST1, CTNNAL1, BLOC1S6, FST, SIK2, SLC38A4, PRR16, AHNAK, CRYZL1, GLO1, MAP1LC3B2, DDX24, ADCY7, CASP3,
CCN2, SLF2, HRH1, ACAT2, SNX1, FOXN3, CSNK1G2, DBR1, ZNF410, LCLAT1, HDGF, PBX1, EIF3I, ANK1, CERS2, APC, MSANTD3, PDCL, EXOC5, NRIP1, GMPR, GTF3A, AURKAIP1, ST6GAL1, TCEA1,
PRSS3, PCNP, CDC42EP3, EIF3CL, DVL1, PTAR1, LIPA, LIN7A, ADH5, SERTAD4, CXCL12, EPHA3, ARMCX5, DDX39A, TSR3, PDZRN3, GFPT2, RILPL2, NEDD9, KEAP1, PPP6R3, BASP1, UACA, TSHZ1, DKK1,
TMEM200A, CCDC47, SLC41A2, PCBP4, EEA1, CCDC80, TMEM171, CYYR1, GALNT10, ARHGEF3, FBN1, KCTD9, SNX30, GPN1, CUTC, S1PR2, PLAGL1, PUS10, PTPN22, PPP2R3A, DCAF4L1, UBE2NL, NR1D2, TRMT11, BEND6,
PPIL1, MACIR, TMEM97, ZDHHC14, TUBB3, ACTG1, KIAA1549L, CCL26, SERPINE1, ANKRD13C, ZC2HC1A, UAP1, ZNF644, SRM, TIMM50, PLCL1, PUSL1, PPFIBP1, CKAP4, MLKL, TCF7, SEC23B, GBP2, SUCLA2, TNFRSF10C,
COMMD1, MRPL15, TMEFF1, AGO3, GRIN2A, NETO2, KAT7, ENPP1, SRD5A1, ATP8B2, MCMBP, CCDC28A, RELCH, DSEL, MRPL37, GOLT1B, SATB2, ST8SIA1, ANKRD13A, MEX3C, SRP9, SUN3, IRF2BP2, EEF1AKMT2, SH3D19,
TGFBR2, DVL1P1, PGRMC1, GMCL1, TIPE3, HDAC3, RNF150, COL5A1, GMCL2, ATP6V0D1, CAPN5, COG8, SHISA2, ZSCAN5B, PRSS2, LY6K, CLIP2, STYX, DOCK10, SEPHS1, ISM1, TRMT1L, BCL7C, CAP2, ARPC2,
FBLN5, FBXO25, CAPZA1, RPL19, CHSY3, MRAS, SPOCK1, HS3ST3A1, COL14A1, NDP, ABR, TIMP3, HHIP, ENTR1, MOSPD2, CTSC, TCF4, CREBL2, CNPY3, CEP55, TNNT1, NGF, HNRNPUL2, RBMS3, KCTD18,
NABP1, XPO6, PRSS1, HABP4, TRIM14, MYO9B, RFLNB, CAV2, TMTC4, BRCA2, LOXL1, PNRC2, POLE2, HAS2, SRSF1, CIZ1, ZSCAN5DP, QRICH1, DRAM1, PIP4K2B, DPYSL3, PIK3CB, RRS1, FOXQ1, TMEM74,
CSK, SGK1, MOB3A, SLC24A3, SLC37A2, INTS15, EHD2, TRIL, ARHGEF25, MAPKAP1, MARCKS, ZNF593, DLC1, EIF2S2, FBXO43, LPAR1, NUP43, VPS54, MATN3, IFT54, RMI2, TCEANC2, KCNMA1, GALE, POFUT4,
KCNB1, GNG2, B3GALNT1, IGFBP3, CALD1, GBP1, SLC66A3, DIABLO, KIF3B, INIP, MRPS27, CNST, RAD17, SGPL1, KANK2, FGF12, ELK3, WDR36, MBNL1, NXT2, IGFBP6, TMEM132B, ARHGAP18, STOML2, H2AX,
TRHDE, RCAN1, TATDN2, OSBPL10, HDAC1, PCDH18, DDX21, PIEZO2, COL1A2, CCBE1, SLC38A2, GABPA, ANXA2, SYNCRIP, FAR2, SYNC, CRABP2, LMNB2, VTI1B, CTDSP2, S1PR1, LURAP1L, CYB5R4, BPGM, PANK1,
WSB2, CCDC85A, COL13A1, GHR, REV3L, EPHA5, ABI3BP, CABLES2, HDLBP, HMCN1, DIAPH1, SCAI, PRRX2, EPHA2, MRRF, DPYD, UNG, MYO10, EPHB2, NFIC, COL3A1, PALLD, OSTM1, SNAI1, TIPRL,
RND3, DLX6, ADGRA2, OGFRL1, EDN1, PABPC4, SNX24, HOXB2, CTSB, PTGER2, SOCS2, AIDA, ECSCR, CAMK2D, PNKD, TRIM8, CCDC92, RANBP1, MAP4, DCN, TXLNG, R3HDM1, TP53RK, CCNE2, CD9,
ETF1, PRSS3P2, RP9, NOB1, BRD3, SOCS5, CAPN2, DUT, RGS4, LANCL1, MALL, KLF4, DDX19B, SUPT4H1, STARD7, ATF1, FAM171B, LMO2, PLXNA2, PEX10, PDE5A, ATAD3C, ARPC1A, GINS3, FAM171A1,
GBE1, ZNF395, SFRP1, CRYM, RAD18, NAP1L5, H1-0, LRRC8C, CDC123, MRGPRF, GBP3, TAF4B, HCFC2, TLE4, LSM6, LRRC32, CDK6, RGS10, TMED10, PSMB2, BNC1, ESCO2, PSMD2, IRS1, SEMA5A,
AMMECR1, ID3, FOXG1, EVI5, LAMTOR2, FGF5, FAM234A, TRERF1, RRBP1, SLC8A1, DCAF4, PIMREG, SLC6A15, VEPH1, TCF12, SPRED1, RBM17, TRPC1, MALT1, PXYLP1, FAIM, ANKEF1, CDK14, RSPO2, CAV1,
DSCC1, GLT8D1, MYLK, RPL7L1, CHIC2, QSER1, GREM2, DCAF12, RITA1, PLPP3, OLFML2B, MN1, ANXA2P2, LAYN, TOR1A, IDE, NMT2, ALKBH8, DFFA, TAF11, MAGOH, SKI, KARS1, CHST14, POSTN,
CCN4, KCTD6, MEOX2, AFF3, SYDE1, UPF2, PRELID1, RGCC, SERPINI1, BMPR1A, INSIG1, RTCA, MSANTD3-TMEFF1, MAP1LC3B, AVEN, MFN2, FAM114A2, TOX, DBN1, RAD21, FKBP7, STUB1, SLC25A39, SULF1, CDH11,
SRI, FOXC2, ATAD3B, TFDP3, H2BC13, DNAJC2, ZBTB14, STRADB, SPAST, PITRM1, CCDC3, ARPC1B, VSNL1, RHOA, GTPBP10, APPL1, PID1, UGDH, CEMIP2, VASN, SLC25A32, SNTB1, DACT1, LBR, TAF9B,
FOXD1, ATG4C, FRMD6, FPGT, OPN3, SUMO2, SYT1, HIBADH, PDGFRB, CPED1, SLC30A6, FUT8, MRPL12, S1PR3, FBN2, PFN1, VAMP7, LRRC17, WDHD1, NRBF2, KCTD1, PNO1, ID1, SF3B2, BDNF,
PFDN5, CTPS1, HSCB, CNN2, GATA6, P4HB, KDM1B, PRPF19, FTSJ1, NOL8, UBASH3B, SUMF1, LDB2, BCAS2, VCAN, RNF10, DAB2, B4GALT6, GGCX, TMEM243, EMP1, MORN2, SLC35G1, HPS3, FCF1,
STRN3, USP1, ANKRD54, NOL10, GNAI2, LRRC8E, UBE2R2, GRAMD2B, ASPN, TNFRSF10D, GDF6, PPP3CA, ZRANB3, RIOK2, F2RL1, NEFM, NR2F2, CAVIN1, UBE2N, SRPK2, EVI2A, CENPK, HOPX, CDH6, JAM3,
UQCC3, PHF14, FCHO2, DNAJC14, TNFRSF10A, DACT3, TFDP1, DNAJC21, FGF2, MCUB, CADPS, EIF3C, CA12, FUBP1, AFAP1L1, SGCD, DOP1B, POLR3F, COQ7, CCN1, BCLAF1, LRCH2, FRMD4A, KLHL12, ZNRF2,
FRMD5, DCK, EFEMP1, ATAD3A, TTYH3, ELFN1, L3MBTL3, PIGW, DCAF4L2, CNN3, MINAR1, MET, XKR6, CHSY1, DONSON, RBMS2, RIPK2, RHOG, RPL22L1, TOR1AIP1, TOB1, TADA3, TNFRSF10B, ARF1, HMGN3,
MOSPD1, TBC1D7, ZSCAN5C, NIP7

Gene list: PMC5812111-12935 2018 519 MOESM2 ESM.xlsx-Sheet1-Down-regulated Genes
Study: PMC5812111
